PD228346
Homo sapiens, Probes & Drugs

Targets (5):
- CAWG_05553: cellular pActivity 5.78
- GLI1 (GLI family zinc finger 1): biochemical pActivity 5.12
- HTT (huntingtin): biochemical pActivity 5.15
- MAPT (microtubule associated protein tau): biochemical pActivity 4.6
- RORC (RAR related orphan receptor C): biochemical pActivity 4.45
